Absent Corpus Luteum MP:0001134
Mus musculus, Enrichr library MGI Mammalian Phenotype Level 4 2024

Set type: genes associated with a phenotype
Resource: http://www.informatics.jax.org/

Genes (55):
Pcyt1b, Gdf9, Cacna2d2, Ddr2, Cacnb4, Sgpl1, Kiss1, Acvr2a, Cebpb, Cyp19a1, Nhlh2, Prop1, Adrm1, Lrrc8a, Hsf2, Ggt1, Cyp27b1, Pgr, Esr1, Npr2, Sirt1, Apc, Gnrhr, Cdkn1b, Cdk2,
Rad51c, Egr1, Afp, Npc1, Irs2, Ptgs2, Arid5b, Prokr2, Gja1, Cyp11b1, Lep, Fshr, CGB1, Fshb, Crtc1, Lhcgr, Lats1, Wdr11, Tmco1, Ewsr1, Fancc, Tac2, Star, Fzd4, Camk4,
Vgf, Kiss1r, Esr2, Olfm1, Edn2
